# MAP kinase phosphatase activity

Organism: Drosophila melanogaster
Source: Gene Ontology annotations
Aspect: molecular function
Evidence codes: IBA biological aspect of ancestor; IDA direct assay

Catalysis of the reaction: a phosphorylated MAP kinase + H2O = a MAP kinase + phosphate.

Genes annotated directly (2):
- CG7378 (uncharacterized protein): enables, IBA
- PTP-ER (Protein tyrosine phosphatase-ERK/Enhancer of Ras1): enables, IDA (has input rl) PMID:10394362

Further genes annotated to more specific terms (3):
Mkp3, puc, Mkp

Identifier: GO:0033549
Synonyms: MAPK phosphatase activity
Parent terms: is a phosphoprotein phosphatase activity
Child terms with annotated genes: MAP kinase tyrosine/serine/threonine phosphatase activity (3); MAP kinase tyrosine phosphatase activity (2)
